# regulation of sperm capacitation (GO:1902490)

Organism: Homo sapiens
Source: miEAA, GO Annotations indirect mature

microRNAs (1):
- hsa-miR-122-5p
